# chr15 62304658 62343138

Organism: Homo sapiens
Source: miEAA, miRBase Cluster precursor

microRNAs (2):
- hsa-mir-8067
- hsa-mir-6085
